# type 2 diabetes mellitus pathway

Organism: Homo sapiens
Source: Rat Genome Database Pathway Ontology annotations
Evidence codes: IEA electronic annotation; IMP mutant phenotype; TAS traceable author statement

Diabetes mellitus is characterized by abnormally high levels of glucose in the blood. Hereditary and environmental factors are likely contributors but the exact mechanisms are not well understood. Type 2 diabetes mellitus, characterized by insulin resistance, involves alterations in insulin secretion and signaling and impaired glucose homeostasis pathways.

Genes annotated directly (5):
- KCNJ11 (potassium inwardly rectifying channel subfamily J member 11): IMP PMID:17259403; TAS PMID:15565284; IEA from KEGG
- ABCC8 (ATP binding cassette subfamily C member 8): IMP PMID:17259403; IEA from KEGG
- AKT2 (AKT serine/threonine kinase 2): IMP PMID:15166380
- INS (insulin): TAS PMID:9809695; IEA from KEGG
- INSR (insulin receptor): TAS PMID:9809695; IEA from KEGG

Genes annotated directly: IEA from KEGG (43):
ADIPOQ, CACNA1A, CACNA1B, CACNA1C, CACNA1D, CACNA1E, CACNA1G, GCK, HK1, HK2, HK3, HKDC1, IKBKB, IRS1, IRS2, IRS4, MAFA, MAPK1, MAPK10, MAPK3, MAPK8, MAPK9, MTOR, PDX1, PIK3CA,
PIK3CB, PIK3CD, PIK3CG, PIK3R1, PIK3R2, PIK3R3, PIK3R5, PKLR, PRKCD, PRKCE, PRKCZ, SLC2A2, SLC2A4, SOCS1, SOCS2, SOCS3, SOCS4, TNF

Identifier: PW:0000208
Synonyms: NIDDM pathway; non-insulin-dependent diabetes mellitus pathway; T2D pathway
Parent terms: is a diabetes mellitus pathway; part of metabolic syndrome X pathway
